iModulon: uncharacterized-1 iModulon
Species: Bacillus subtilis 168
Database: iModulonDB, dataset modulome
Category: Uncharacterized
Method: independent component analysis of an RNA expression compendium
Expression variance explained: 0.70%

Member genes:
- yaaH (BSU_00160): N-acetylglucosaminidase [Cell wall/membrane/envelope biogenesis]
- skfF (BSU_01960): ABC transporter (permease) [Function unknown]
- csgA (BSU_02070): unknown [Function unknown]
- ybfI (BSU_02220): unknown [Transcription]
- ycbU (BSU_02660): cysteine desulfurase [Amino acid transport and metabolism]
- lmrB (BSU_02670): lincomycin-resistance protein [Amino acid transport and metabolism]
- ldh (BSU_03050): L-lactate dehydrogenase [Energy production and conversion]
- lctP (BSU_03060): L-lactate permease [Energy production and conversion]
- ycgE (BSU_03080): unknown [Transcription]
- ycgH (BSU_03110): unknown [Amino acid transport and metabolism]
- ycgI (BSU_03120): unknown [Function unknown]
- nasD (BSU_03300): assimilatory nitrite reductase (subunit) [Energy production and conversion]
- glcU (BSU_03920): unknown [Intracellular trafficking and secretion]
- ydaM (BSU_04300): unknown [Cell wall/membrane/envelope biogenesis]
- ydcQ (BSU_04860): coupling protein, part of the type IV secretion system for DNA transfer [Cell cycle control and cell division]
- cwlT (BSU_04970): cell wall hydrolase [Cell wall/membrane/envelope biogenesis]
- ydfC (BSU_05360): unknown [Amino acid transport and metabolism]
- ydzR (BSU_05529): unknown
- ydhU/2 (BSU_05899): unknown
- purH (BSU_06520): phosphoribosylaminoimidazole carboxamide formyltransferaseand inosine-monophosphate cyclohydrolase [Nucleotide transport and metabolism]
- acoL (BSU_08090): acetoin dehydrogenase E3 component (dihydrolipoamide dehydrogenase) [Energy production and conversion]
- yfjE (BSU_08130): unknown [Function unknown]
- yfiI (BSU_08280): unknown [Function unknown]
- queG (BSU_08910): epoxyqueuosine reductase [Energy production and conversion]
- yhbB (BSU_08920): amidase [Function unknown]
- yhjC (BSU_10460): unknown [Function unknown]
- yhjP (BSU_10590): unknown [Function unknown]
- yisQ (BSU_10820): putative multidrug exporter [Defense mechanisms]
- iolX (BSU_10850): scyllo-inositol 2-dehydrogenase [Function unknown]
- yjiC (BSU_12220): macrolide glycosyltransferase
- yjzI (BSU_12229): unknown [Function unknown]
- xpf (BSU_12560): PBSX prophage RNA polymerase sigma factor [Transcription]
- xkdI (BSU_12630): unknown [Function unknown]
- bpr (BSU_15300): bacillopeptidase F [Post-translational modification, protein turnover, and chaperones]
- cysH (BSU_15570): phosphoadenosine phosphosulfate sulfotransferase
- cysP (BSU_15580): sulfate transport in via proton symport
- mutL (BSU_17050): DNA mismatch repair protein, sequence-unspecific endonuclease [Replication, recombination and repair]
- pksS (BSU_17230): hydroxylase of the polyketide produced by the pks cluster
- yngG (BSU_18230): 3-hydroxy-3-methylglutaryl-coenzyme A (HMG-CoA) lyase [Amino acid transport and metabolism]
- gltA (BSU_18450): glutamate synthase (large subunit) [Amino acid transport and metabolism]
- yobE (BSU_18880): putative SOS response associated phage protein; putative defective prophage 6 [Function unknown]
- yocL (BSU_19250): unknown [Function unknown]
- yodH (BSU_19600): unknown [Secondary metabolite biosynthesis, transport, and catabolism]
- yodR (BSU_19720): unknown [Lipid transport and metabolism]
- cgeA (BSU_19780): spore crust protein [Function unknown]
- yorJ (BSU_20360): unknown
- yoqW (BSU_20490): putative stress-associated peptidase; putative general secretion pathway protein; phage SPbeta [Function unknown]
- yopF (BSU_20910): unknown
- yonF (BSU_21110): unknown [Function unknown]
- yomF (BSU_21380): unknown [Function unknown]
- dynA (BSU_22030): dynamin-like protein [Function unknown]
- spoVAF (BSU_23390): unknown [Amino acid transport and metabolism]
- mmgA (BSU_24170): degradative acetoacetyl-CoA thiolase
- tapA (BSU_24640): [[protein|BF97457E986656E4A9FE7A858F5BDF1759850D5C]] anchoring/assembly protein [Function unknown]
- comGC (BSU_24710): major pseudopilin [Intracellular trafficking and secretion]
- czcD (BSU_26650): cation exporter (antiporter) [Inorganic ion transport and metabolism]
- sacC (BSU_27030): levanase [Carbohydrate transport and metabolism]
- levG (BSU_27040): fructose-specific fructose-specific [[category|SW 1.2.2|PTS]], EIID component [Carbohydrate transport and metabolism]
- relA (BSU_27600): GTP pyrophosphokinase [Transcription]
- nadB (BSU_27870): L-aspartate oxidase [Coenzyme transport and metabolism]
- ytrI (BSU_29240): sporulation protein [Function unknown]
- tcyM (BSU_29350): cystine [SW|ABC transporter] (permease) [Intracellular trafficking and secretion]
- tcyJ (BSU_29380): cystine [SW|ABC transporter] (binding protein) [Amino acid transport and metabolism]
- snaA (BSU_29390): sulphur N-acetylase [Transcription]
- ytlD (BSU_30620): [SW|ABC transporter] (permease) [Inorganic ion transport and metabolism]
- glgP (BSU_30940): glycogen phosphorylase [Carbohydrate transport and metabolism]
- kapD (BSU_31470): inhibitor of the KinA pathway to sporulation [Replication, recombination and repair]
- yuzC (BSU_31730): spore coat protein
- yuiH (BSU_32020): unknown [Function unknown]
- yunE (BSU_32380): unknown [Function unknown]
- pucH (BSU_32410): allantoinase [Nucleotide transport and metabolism]
- yusW (BSU_32950): unknown
- araE (BSU_33960): L-arabinose permease
- hisD (BSU_34910): histidinol dehydrogenase [Amino acid transport and metabolism]
- yvmC (BSU_35070): cyclodipeptide synthase [Function unknown]
- yvmA (BSU_35090): unknown [Amino acid transport and metabolism]
- cotH (BSU_36060): protein kinase
- ywrD (BSU_36100): unknown
- ywoB (BSU_36500): unknown [Function unknown]
- pbpG (BSU_37510): penicillin-binding protein 2d [Cell wall/membrane/envelope biogenesis]
- bacG (BSU_37680): short chain reductase [Lipid transport and metabolism]
- ywaD (BSU_38470): double-zinc aminopeptidase [Function unknown]
- citH (BSU_39060): secondary transporter of divalent metal ions/citrate complexes
- yxzC (BSU_39200): unknown [Function unknown]
- abn2 (BSU_39330): endo-1,5-alpha-L-arabinosidase
- yxeM (BSU_39500): putative S-(2-succino)cysteine [SW|ABC transporter] (binding protein) [Cell wall/membrane/envelope biogenesis]
- yxaA (BSU_40040): putative glycerate kinase [Carbohydrate transport and metabolism]
